Phenotype: retinal cone cell development
Species: Danio rerio
Database: ZFIN single-gene phenotypes, by affected structure or process
Description: Development of a cone cell, one of the sensory cells in the eye that reacts to the presence of light. Cone cells contain the photopigment iodopsin or cyanopsin and are responsible for photopic (daylight) vision.
Identifier: GO:0046549
Parent terms: is a eye photoreceptor cell development; part of retinal cone cell differentiation
Aspect: biological process

Genes whose perturbation gives this phenotype (4):
- ahi1 (Abelson helper integration site 1): (decreased process quality) ahi1<lri46/lri46> ZDB-PUB-170125-1
- chd7 (chromodomain helicase DNA binding protein 7): (decreased process quality) chd7<hsi3/+> ZDB-PUB-221108-16; (decreased process quality) chd7<hsi3/hsi3> ZDB-PUB-221108-16
- cplx4a (complexin 4a): (decreased process quality) WT + MO1-cplx4a ZDB-PUB-130610-14
- rp2 (RP2 activator of ARL3 GTPase): (disrupted) WT + MO3-rp2 ZDB-PUB-110713-46
